GO term: trachea development
Species: Macaca mulatta
Database: Gene Ontology annotations
Description: The process whose specific outcome is the progression of a trachea over time, from its formation to the mature structure. The trachea is the portion of the airway that attaches to the bronchi as it branches.
Identifier: GO:0060438
Parent terms: is a animal organ development; part of respiratory system development
Aspect: biological process
Evidence codes: IEA electronic annotation

Genes annotated directly (2):
- ANO1 (anoctamin 1): involved in, IEA
- FOXF1 (forkhead box F1): involved in, IEA
